microRNA set: REG3A
Species: Homo sapiens
Database: miEAA, NPInter mature

microRNAs (11):
hsa-miR-3166, hsa-miR-1295a, hsa-miR-137-3p, hsa-miR-548c-3p, hsa-miR-3163, hsa-miR-203a-3p, hsa-miR-302f, hsa-miR-130b-3p, hsa-miR-590-3p, hsa-miR-2277-3p, hsa-miR-4282
